PMC10377024__F6
Homo sapiens, Harmonizome dataset PFOCR Pathway Figure Associations 2024

Landscape of Genetic Mutations in Appendiceal Cancers (Pathway Figure Optical Character Recognition, )

Study: PMC10377024
Link: https://pfocr.wikipathways.org/figures/PMC10377024__F6.html
Set type: pathway
Association: protein-pathway associations extracted from figures in published literature
Measurement: association by literature curation

Genes (7):
EGF, EGFR, ERBB2, FLT3, HGF, PIK3CA, PTEN
